Thymoma
Homo sapiens, DisGeNET, all sources

UMLS: C0040100
Class: Neoplastic Process

Score 0.3 or more (5):
TP53, CDKN2A, BAP1, CYLD, PBRM1

Score 0.1 to 0.3 (13):
KIT HRAS AKT1 CDKN1A CDKN1B CDKN2B CDKN2C EGFR MEN1 PIK3CA PIK3CB PIK3CD PIK3CG

Score below 0.1, mostly text-mined (273):
AIRE, CD274, CTLA4, IFNG, TTN, MTOR, HLA-DQA1, HLA-DRB1, FOXN1, CNTNAP2, FOXP3, GAPDH, GSK3B, IL2, MAPK1, PTEN, PTPN22, RBM45, BMP2, CASP3, CHRNA1, CTNNB1, GTF2I, IGF1, IL2RA,
IL15, IL17A, ISG20, KRAS, LCK, LTA, MGMT, MYC, NRAS, POU1F1, PTGS2, SLC20A1, STAT1, THY1, TLR3, NTN1, CXCL13, WNT4, DPYSL5, ABL1, PLIN2, PARP1, ADRB2, AKT2, ANGPT1,
ANGPT2, AQP4, ATM, BAX, CCND1, BCL2, BMI1, BRAF, CALCA, CAMP, CAT, CAV3, RUNX3, CD247, CD19, CD28, CD40LG, CD44, CD70, CD74, CD79A, CDC42, CDH1, CDK2, CDS1,
CHRNE, CLTA, CCR7, COL11A2, MAP3K8, CRK, CRKL, CRMP1, MAPK14, CSF1R, CSF2, CTAA1, CTSV, DCC, DES, DNMT3A, DNMT3B, DPP4, DPYD, CTTN, EPO, ERBB2, ETS1, MECOM, F11,
PTK2B, FCGR1A, FCGR1BP, FHIT, G6PD, GHSR, GMFB, GPX1, HGF, HLA-A, HLA-C, HLA-DPB1, HLA-DRB3, HLA-DRB5, HMGB1, HNRNPA2B1, ICAM1, IFI27, IFNA2, IGFBP1, CCN1, IL10, IL12B, JAK2, KDR,
KRT19, LMO2, LNPEP, LY75, SMAD4, MB, MCL1, CIITA, MICB, MAP3K10, MMP1, MPST, MT-CO2, MYD88, GADD45B, MYOG, PCNA, PDGFRA, SERPINB6, PIGF, PMP22, PPARA, MAPK3, PSMD9, PSMD10,
PTH, PTN, PTPRC, RAD51B, PLAAT4, RPL36A, RPS6, RPS6KB1, RYR1, RYR2, CCL25, SMARCA4, SMARCB1, SMARCC1, SOX2, SST, STAT3, STAT5A, STAT5B, SULT1E1, THM, TIMP1, TNF, TNFAIP3, TTR,
TNFSF4, TNFRSF4, TYMS, VEGFA, VIP, DAP3, CXCR4, SCLC1, AIMP2, FGF23, SLC7A5, TAM, STK24, TP63, TNFRSF25, TNFSF10, CFLAR, VNN2, MTA1, HACD1, LGI1, AURKB, PDLIM7, GRAP2, CHD1L,
AKT3, MSLN, PRSS16, MAEA, FST, CAP1, ZNRD2, DPYSL4, SORBS1, AHSA1, PDPN, SPINT2, DCTN6, MORF4, PTPRT, KLRK1, BRD4, SMUG1, RIGI, RNF19A, POLDIP2, PRPF31, SALL3, EIF3K, SETD2,
UHRF1, IL22, TMED7, SCARA3, HSD17B7, ERRFI1, TREM1, TET2, AHI1, BCOR, MSTO1, NUDT11, FBXW7, WDR11, KMT2C, ERVK-6, IFIH1, ROBO3, HIF3A, TMEM109, FSD1, ULBP1, FSD1L, TNS4, TSLP,
UNC5A, IL17F, CLEC14A, ASXL1, PTCRA, NUTM1, TICAM2, BCAR4, MIR125A, MIR15B, MIR19B1, MIR22, MIR27A, MIR29A, HPP1, TEC, FCGR1CP, TMED7-TICAM2, MICA, KLRC4-KLRK1, MTCO2P12, ERVK-32, H3P23
